# alpha-Thalassemia

Organism: Homo sapiens
Source: Enrichr library DisGeNET
Set type: genes associated with a disease
Resource: https://www.disgenet.org

Genes (69):
- ADCY6 (adenylate cyclase 6)
- ADCY9 (adenylate cyclase 9)
- AHSP (alpha hemoglobin stabilizing protein)
- AP5Z1 (adaptor related protein complex 5 subunit zeta 1)
- ATR (ATR checkpoint kinase)
- ATRX (ATRX chromatin remodeler)
- BCL11A (BCL11 transcription factor A)
- CD19 (CD19 molecule)
- CD34 (CD34 molecule)
- CD37 (CD37 molecule)
- CDAN1 (codanin 1)
- CEBPD (CCAAT enhancer binding protein delta)
- COL9A1 (collagen type IX alpha 1 chain)
- COL9A2 (collagen type IX alpha 2 chain)
- COL9A3 (collagen type IX alpha 3 chain)
- COMP (cartilage oligomeric matrix protein)
- CR1 (complement C3b/C4b receptor 1 (Knops blood group))
- EPB42 (erythrocyte membrane protein band 4.2)
- EPGN (epithelial mitogen)
- F3 (coagulation factor III, tissue factor)
- FASTK (Fas activated serine/threonine kinase)
- G6PD (glucose-6-phosphate dehydrogenase)
- HBA1 (hemoglobin subunit alpha 1)
- HBA2 (hemoglobin subunit alpha 2)
- HBB (hemoglobin subunit beta)
- HBD (hemoglobin subunit delta)
- HBFQTL2 (hereditary persistence of fetal hemoglobin, heterocellular)
- HBG1 (hemoglobin subunit gamma 1)
- HBG2 (hemoglobin subunit gamma 2)
- HBS1L (HBS1 like translational GTPase)
- HBZ (hemoglobin subunit zeta)
- HMOX1 (heme oxygenase 1)
- HP (haptoglobin)
- KLF1 (KLF transcription factor 1)
- KRT90P (keratin 90, pseudogene)
- LMLN (leishmanolysin like peptidase)
- LMNA (lamin A/C)
- LUC7L (LUC7 like)
- MSMB (microseminoprotein beta)
- MST1 (macrophage stimulating 1)
- MYB (MYB proto-oncogene, transcription factor)
- NPRL3 (NPR3 like, GATOR1 complex subunit)
- NSD1 (nuclear receptor binding SET domain protein 1)
- OR10A4 (olfactory receptor family 10 subfamily A member 4)
- PKD1 (polycystin 1, transient receptor potential channel interacting)
- PMCH (pro-melanin concentrating hormone)
- PSMA5 (proteasome 20S subunit alpha 5)
- RAG2 (recombination activating 2)
- RN7SL263P (RNA, 7SL, cytoplasmic 263, pseudogene)
- RNGTT (RNA guanylyltransferase and 5'-phosphatase)
- RUNX1 (RUNX family transcription factor 1)
- SCLT1 (sodium channel and clathrin linker 1)
- SCN2A (sodium voltage-gated channel alpha subunit 2)
- SCN8A (sodium voltage-gated channel alpha subunit 8)
- SEA (S13 erythroblastosis (avian) oncogene homolog)
- SMARCA2 (SWI/SNF related BAF chromatin remodeling complex subunit ATPase 2)
- SMARCA4 (SWI/SNF related BAF chromatin remodeling complex subunit ATPase 4)
- TCHP (trichoplein keratin filament binding)
- TEK (TEK receptor tyrosine kinase)
- TFRC (transferrin receptor)
- TGFBR3 (transforming growth factor beta receptor 3)
- TMPRSS13 (transmembrane serine protease 13)
- TP53 (tumor protein p53)
- TRIM9 (tripartite motif containing 9)
- TSPYL2 (TSPY like 2)
- UGT1A (UDP glucuronosyltransferase family 1 member A complex locus)
- UGT1A1 (UDP glucuronosyltransferase family 1 member A1)
- VCAM1 (vascular cell adhesion molecule 1)
- ZMPSTE24 (zinc metallopeptidase STE24)
